# Abnormal Cerebellum White Matter Morphology MP:0009978

Organism: Mus musculus
Source: Enrichr library MGI Mammalian Phenotype Level 4 2024
Set type: genes associated with a phenotype
Resource: http://www.informatics.jax.org/

Genes (10):
- Bicd2 (BICD cargo adaptor 2)
- Gjc2 (gap junction protein, gamma 2)
- Gnptab (N-acetylglucosamine-1-phosphate transferase, alpha and beta subunits)
- Ireb2 (iron responsive element binding protein 2)
- Mbp (myelin basic protein)
- Eif2b4 (eukaryotic translation initiation factor 2B, subunit 4 delta)
- Ppt2 (palmitoyl-protein thioesterase 2)
- Sptssb (serine palmitoyltransferase, small subunit B)
- Plp1 (proteolipid protein (myelin) 1)
- Eif2b5 (eukaryotic translation initiation factor 2B, subunit 5 epsilon)
